JCHAIN (Homo sapiens): relations recorded in curated interaction databases

JCHAIN interacts with APCDD1 (IntAct/BioGRID) [PMID 28514442, 33961781]; ARMCX3 (BioGRID) [PMID 33961781]; ATP11C (BioGRID) [PMID 33961781]; CCR1 (BioGRID) [PMID 33961781]; CD79A (HPRD) [PMID 1292512]; CLCN2 (BioGRID) [PMID 33961781]; COG2 (BioGRID) [PMID 33961781]; CYP3A43 (BioGRID) [PMID 33961781]; DDX31 (IntAct/BioGRID) [PMID 28514442, 33961781]; DISP1 (BioGRID) [PMID 33961781]; EBF2 (BioGRID) [PMID 33961781]; ELOA2 (BioGRID) [PMID 33961781]; FCN1 (BioGRID) [PMID 33961781]; FKBP14 (BioGRID) [PMID 33961781]; FNDC5 (BioGRID) [PMID 33961781]; FOXN3 (BioGRID) [PMID 33961781]; FOXO1 (BioGRID) [PMID 36964488]; FRMD1 (IntAct/BioGRID) [PMID 28514442, 33961781]; GJB5 (BioGRID) [PMID 33961781]; GNG8 (BioGRID) [PMID 33961781]; GOLGA8A (BioGRID) [PMID 33961781]; GTF2B (IntAct/BioGRID) [PMID 28514442, 33961781]; HBM (IntAct/BioGRID) [PMID 28514442, 33961781]; HBQ1 (BioGRID) [PMID 33961781]; HINT2 (BioGRID) [PMID 33961781].
JCHAIN interacts with HSPA8 (BioGRID) [PMID 32687490]; HVCN1 (IntAct/BioGRID) [PMID 28514442]; ICE2 (IntAct/BioGRID) [PMID 28514442, 33961781]; IGHM (HPRD) [PMID 1472500]; ITLN2 (BioGRID) [PMID 33961781]; JAK2 (BioGRID) [PMID 33961781]; KIR2DS2 (IntAct/BioGRID) [PMID 26186194, 28514442, 33961781]; KLK10 (BioGRID) [PMID 33961781]; NFKB1 (IntAct) [PMID 25609649]; NINL (BioGRID) [PMID 26485645]; NOX4 (BioGRID) [PMID 33961781]; NPB (IntAct/BioGRID) [PMID 28514442, 33961781]; OASL (IntAct/BioGRID) [PMID 30833792]; OR13C3 (BioGRID) [PMID 33961781]; PABIR3 (BioGRID) [PMID 33961781]; PLEKHG6 (IntAct/BioGRID) [PMID 28514442, 33961781]; PMEPA1 (BioGRID) [PMID 33961781]; PRKX (BioGRID) [PMID 33961781]; RHOBTB1 (IntAct/BioGRID) [PMID 28514442, 33961781]; RIBC1 (BioGRID) [PMID 33961781]; RNF8 (BioGRID) [PMID 35831895]; RUNX2 (BioGRID) [PMID 33961781]; SF3B6 (BioGRID) [PMID 35271311]; SFXN4 (BioGRID) [PMID 33961781]; SLC25A15 (IntAct/BioGRID) [PMID 28514442, 33961781].
JCHAIN interacts with SLITRK2 (BioGRID) [PMID 33961781]; SNF8 (BioGRID) [PMID 33961781]; SNW1 (BioGRID) [PMID 33961781]; SNX27 (IntAct/BioGRID) [PMID 28514442, 33961781]; SOX2 (BioGRID) [PMID 34732716]; STK11 (BioGRID) [PMID 33961781]; STK4 (IntAct) [PMID 23386615]; TANK (IntAct/BioGRID) [PMID 30561431]; TIMM10 (BioGRID) [PMID 33961781]; TIMM50 (IntAct/BioGRID) [PMID 28514442]; TMEM176B (BioGRID) [PMID 33961781]; TMEM237 (IntAct/BioGRID) [PMID 26186194, 28514442, 33961781]; TP53 (BioGRID) [PMID 32807901]; TRIAP1 (IntAct/BioGRID) [PMID 28514442, 33961781]; TWF1 (BioGRID) [PMID 33961781]; USB1 (BioGRID) [PMID 33961781]; WDR6 (IntAct/BioGRID) [PMID 28514442, 33961781]; ZCCHC17 (IntAct/BioGRID) [PMID 28514442, 33961781]; ZFP36L2 (BioGRID) [PMID 29449217]; ZNF491 (IntAct/BioGRID) [PMID 28514442, 33961781].